# CTCF MCF7 HG19 (part 2 of 2)

Organism: Homo sapiens
Source: ChEA3, ENCODE ChIP-seq library
Content: genes bound by the factor in one ENCODE ChIP-seq experiment

Putative targets, continued:
MLF2, MLH3, MLLT10P1, MLLT11, MLNR, MMAA, MMADHC, MMP10, MMP16, MMP17, MMUT, MN1, MNAT1, MND1, MNMIP1, MNS1, MOB1B, MOB2, MOB3A, MOB3B, MOCS2, MOGS, MON1B, MON2, MORC1,
MORC4, MORF4L1, MORF4L2, MORN3, MORN4, MOV10, MOXD1, MPC1, MPHOSPH6, MPPE1, MPPED2, MPZL1, MPZL2, MPZL3, MREG, MRGPRF, MRGPRG, MRGPRX4, MRM1, MRM3, MROH5, MRPL1, MRPL10, MRPL11, MRPL12,
MRPL16, MRPL17, MRPL19, MRPL21, MRPL23, MRPL34, MRPL38, MRPL39, MRPL40, MRPL41, MRPL42, MRPL44, MRPL45, MRPL53, MRPL54, MRPL55, MRPL57, MRPL58, MRPS12, MRPS16, MRPS17, MRPS2, MRPS27, MRPS28, MRPS30,
MRPS31, MRPS33, MRPS34, MRPS35, MRTFA, MS4A15, MS4A6E, MSH3, MSL1, MSX2, MT1DP, MT2A, MTARC1, MTCH2, MTDH, MTERF1, MTERF3, MTERF4, MTF1, MTF2, MTFMT, MTFP1, MTFR1, MTFR2, MTHFD1L,
MTHFD2, MTHFS, MTIF2, MTMR4, MTMR6, MTMR9, MTMR9LP, MUC1, MUCL1, MUS81, MYBBP1A, MYC, MYCBP, MYCBP2, MYCL, MYCN, MYH10, MYH16, MYH7B, MYL12A, MYL12B, MYL6, MYL9, MYLIP, MYLK,
MYLK4, MYO15B, MYO18A, MYO19, MYO1B, MYO1D, MYO1F, MYO1H, MYO7A, MYO9A, MYOF, MYOM3, MYRIP, MYSM1, MZT2A, MZT2B, N4BP1, N4BP2, N4BP2L2, N4BP3, NAA16, NAA20, NAA50, NAA80, NAAA,
NABP1, NABP2, NADK2, NAE1, NAMPT, NANP, NAPA, NAPB, NAPEPLD, NARS1, NAT10, NBEA, NBL1, NBN, NBPF10, NCAM2, NCAPG2, NCBP2, NCEH1, NCKAP1, NCKAP1L, NCKAP5, NCKIPSD, NCOA3, NCOA4,
NCOA5, NCOR1, NCOR1P1, NCOR2, NDC1, NDE1, NDEL1, NDFIP1, NDRG1, NDRG3, NDST2, NDST3, NDUFA10, NDUFA6, NDUFA7, NDUFAB1, NDUFAF3, NDUFAF4, NDUFB10, NDUFB11, NDUFB3, NDUFB6, NDUFB7, NDUFS3, NDUFS4,
NDUFV1, NDUFV3, NEBL, NECAB2, NECAB3, NECAP2, NECTIN1, NECTIN2, NEDD4, NEDD4L, NEK1, NEK10, NEK5, NEK7, NELFA, NELFB, NEMF, NES, NET1, NETO2, NEURL2, NEURL3, NEXMIF, NF2, NFASC,
NFATC4, NFE2, NFE2L2, NFE2L3, NFKB2, NFKBIA, NFKBIB, NFKBIL1, NFS1, NFU1, NGDN, NGFR, NGLY1, NHEJ1, NHLRC1, NHS, NIM1K, NIP7, NIPAL1, NIPAL2, NIPAL3, NIPBL, NIPSNAP2, NIPSNAP3B, NIT2,
NKAIN2, NKAP, NKIRAS1, NKRF, NKX2-1, NLE1, NLN, NLRX1, NMB, NME1, NME1-NME2, NME4, NME9, NMNAT1, NMT2, NMU, NMUR1, NNAT, NOB1, NOC3L, NOC4L, NOCT, NOD1, NOG, NOL11,
NOL7, NOL9, NOM1, NOMO1, NOMO2, NOMO3, NOP10, NOP58, NOTCH2, NOTCH2NLA, NOTUM, NOVA1, NOXA1, NPAS2, NPAT, NPC1, NPC2, NPDC1, NPFF, NPHP3-AS1, NPL, NPNT, NPPA-AS1, NPPC, NPR1,
NPR3, NPRL3, NPSR1-AS1, NPY1R, NR1D2, NR2C1, NR2F1-AS1, NR2F2, NR4A1, NR4A3, NR6A1, NRARP, NRBP1, NRF1, NRG2, NRN1L, NRP1, NRTN, NRXN2, NSFL1C, NSG2, NSL1, NSMAF, NSMCE1, NSMCE3,
NSMCE4A, NSUN4, NSUN5P1, NSUN5P2, NSUN6, NSUN7, NT5C, NT5C3A, NT5DC1, NT5DC3, NTHL1, NTPCR, NTRK2, NUCB1, NUDCD2, NUDCD3, NUDT14, NUDT15, NUDT17, NUDT18, NUDT22, NUDT3, NUDT4, NUDT4B, NUDT8,
NUMB, NUP107, NUP205, NUP214, NUP43, NUP54, NUS1, NXF1, NXN, NXPE3, NXPH1, NXPH2, NXPH3, NYAP1, OAF, OAS3, OAT, OC90, OCIAD2, OCLN, OCRL, ODAD1, ODAD3, ODAD4, OGDH,
OGDHL, OGFRL1, OLFML3, OMA1, OMP, ONECUT1, OPA1, OPA3, OPN3, OPN5, OPTN, OR2A14, OR2L13, ORC1, ORC2, OS9, OSBPL10, OSBPL1A, OSBPL5, OSBPL6, OSBPL7, OSBPL8, OSGEPL1, OSGIN1, OSTF1,
OTOP2, OTUD1, OTUD3, OTUD4, OTUD7B, OVCA2, OXR1, OXSM, OXTR, P2RX4, P2RY1, P2RY2, P3H2, P3H4, P4HA1, P4HA3, P4HTM, PABPC4, PACSIN1, PADI6, PAFAH2, PAG1, PAGE4, PAH, PAICS,
PAIP1, PAIP2, PAIP2B, PAK1, PAK6, PALD1, PALM3, PAN2, PAN3-AS1, PANK2, PAPPA, PAQR3, PARD3, PARD3B, PARD6B, PARK7, PARL, PARM1, PARP1, PARP14, PARP16, PARP3, PAX5, PAX9, PAXBP1,
PBLD, PC, PCBD2, PCBP2, PCCB, PCDH1, PCDH12, PCDH15, PCDH7, PCDHA10, PCDHA11, PCDHA12, PCDHA13, PCDHA4, PCDHA6, PCDHA7, PCDHA8, PCDHAC1, PCDHAC2, PCDHB10, PCDHB11, PCDHB12, PCDHB13, PCDHB14, PCDHB16,
PCDHB17P, PCDHB2, PCDHB3, PCDHB4, PCDHB5, PCDHB6, PCDHB7, PCDHB8, PCDHB9, PCDHGA11, PCDHGA12, PCDHGA2, PCDHGA3, PCDHGA4, PCDHGA6, PCDHGA7, PCDHGA9, PCDHGB1, PCDHGB2, PCDHGB5, PCDHGB7, PCDHGC3, PCGEM1, PCGF5, PCGF6,
PCID2, PCLO, PCM1, PCMT1, PCNA, PCNP, PCNX1, PCOTH, PCP4, PCTP, PCYOX1, PDCD11, PDCL3, PDE3B, PDE4A, PDE4DIP, PDE5A, PDGFRA, PDGFRL, PDHA1, PDK2, PDLIM1, PDLIM2, PDLIM5, PDLIM7,
PDRG1, PDS5A, PDS5B, PDSS2, PDZD7, PDZD9, PEAR1, PEBP1, PEG10, PELI1, PELI2, PELO, PERP, PES1, PET117, PEX1, PEX10, PEX3, PEX5, PEX5L, PEX7, PF4V1, PFAS, PFDN4, PFKFB2,
PFKFB3, PFN1, PGAM1, PGBD2, PGD, PGLYRP2, PGLYRP4, PHACTR4, PHAX, PHC3, PHF24, PHIP, PHKA1, PHKG1, PHLDA1, PHLDA2, PHLDA3, PHLDB1, PHLPP1, PHOSPHO2, PHTF2, PHYH, PI4K2B, PIAS2, PIERCE2,
PIEZO1, PIGC, PIGF, PIGG, PIGH, PIGK, PIGL, PIGO, PIGV, PIGW, PIGY, PIK3CA, PIK3IP1, PIK3R1, PIN1, PINK1, PINX1, PIP4P2, PIP5K1C, PIPOX, PIR, PITPNA, PITPNC1, PITPNM1, PITRM1,
PITX3, PKHD1, PKHD1L1, PKIG, PKN1, PKN2, PKN3, PKNOX2, PKP1, PKP2, PKP4, PLA2G2A, PLA2G3, PLA2G4D, PLA2G4F, PLAGL2, PLBD1, PLCB1, PLCB2, PLCB3, PLCB4, PLCD3, PLCG2, PLCL1, PLCXD2,
PLCXD3, PLEC, PLEKHA3, PLEKHA6, PLEKHA7, PLEKHA8, PLEKHA8P1, PLEKHD1, PLEKHG2, PLEKHH1, PLEKHJ1, PLK1, PLK2, PLK3, PLOD2, PLOD3, PLPP3, PLPP6, PLPPR1, PLPPR4, PLS1, PLSCR3, PLXDC1, PLXNA2, PLXNB3,
PLXNC1, PMPCB, PNISR, PNPLA7, PNRC1, PNRC2, POC1B, POC1B-GALNT4, PODNL1, POFUT1, POFUT2, POFUT3, POGK, POGLUT2, POLDIP3, POLE, POLE2, POLG, POLH, POLI, POLM, POLQ, POLR1F, POLR2A, POLR2C,
POLR2D, POLR2H, POLR2J, POLR2J2, POLR2J3, POLR2J4, POLR3A, POLR3B, POLR3E, POLR3F, POLR3G, POLR3GL, POM121, POM121L2, POMP, POMT1, POMT2, POMZP3, POP1, POP4, POP7, POPDC1, POT1, POU2F1, POU2F2,
POU2F3, POU5F2, PPA2, PPARD, PPARG, PPARGC1B, PPAT, PPCS, PPFIA2, PPFIBP2, PPIB, PPID, PPIF, PPIG, PPIH, PPIL4, PPIL6, PPIP5K1, PPL, PPM1E, PPM1F, PPM1G, PPM1H, PPM1J, PPM1K,
PPM1L, PPME1, PPOX, PPP1CA, PPP1CB, PPP1R14D, PPP1R21, PPP1R37, PPP1R3A, PPP1R3B, PPP1R3D, PPP1R3E, PPP1R7, PPP1R9A, PPP2CB, PPP2R5E, PPP3CC, PPP3R1, PPP4C, PPP4R3B, PPP5C, PPP6C, PPP6R2, PPRC1, PPT1,
PRAC2, PRAME, PRCP, PRDM1, PRDM16, PRDM4, PRDM5, PRDM8, PRDM9, PRDX3, PRDX4, PRDX5, PRDX6, PRECSIT, PRELP, PREP, PREX2, PRICKLE1, PRICKLE2, PRICKLE4, PRIM2, PRIMA1, PRKAA1, PRKAB1, PRKAB2,
PRKAG1, PRKAG2, PRKAR1A, PRKCA, PRKCE, PRKCG, PRKCH, PRKRA, PRLR, PRMT1, PRMT3, PRMT5, PRMT7, PRMT9, PRND, PRNT, PROKR1, PROM2, PRORSD1P, PRPF18, PRPF38A, PRPF38B, PRPF4, PRPF40A, PRPF40B,
PRPF6, PRPSAP1, PRR16, PRR23B, PRR7, PRRC1, PRRC2C, PRRT4, PRSS12, PRSS21, PRSS22, PRSS27, PRSS30P, PRSS35, PRSS38, PRSS41, PRSS48, PRSS50, PRTFDC1, PRTG, PRUNE2, PSAP, PSCA, PSD3, PSEN2,
PSMB1, PSMB4, PSMB7, PSMC3IP, PSMC4, PSMD1, PSMD11, PSMD3, PSMD5, PSMD6, PSMD8, PSMD9, PSMF1, PSMG1, PSMG2, PSTK, PTBP3, PTCD2, PTGER1, PTGS2, PTH2R, PTK2, PTK6, PTMA, PTP4A1,
PTP4A2, PTPDC1, PTPN1, PTPN11, PTPN13, PTPN18, PTPN4, PTPN9, PTPRE, PTPRK, PTPRU, PTRHD1, PTTG1, PUM2, PURA, PUS7L, PWP1, PXDN, PXDNL, PXK, PXMP4, PXN, PXT1, PXYLP1, PYDC1,
PYGB, PYGO2, PYM1, PYROXD1, QDPR, QKI, QPCT, QPCTL, QRFP, QRICH1, QSER1, QSOX1, QTRT1, R3HCC1, RAB11A, RAB11FIP2, RAB12, RAB13, RAB14, RAB15, RAB18, RAB1A, RAB21, RAB24, RAB25,
RAB27A, RAB2B, RAB30, RAB32, RAB33B, RAB39B, RAB3IP, RAB5A, RAB5B, RAB6A, RAB6C, RAB8A, RAB9A, RABAC1, RABGGTA, RAC3, RAD1, RAD21-AS1, RAD23B, RAD51AP2, RAD51C, RAD51D, RAD52, RAD54B, RADIL,
RAF1, RAI1, RAI14, RALGAPA1, RALGAPB, RALYL, RAMP1, RAN, RANBP2, RANBP6, RANBP9, RAP2B, RAP2C, RAPGEF3, RAPGEF5, RAPGEF6, RAPH1, RARS1, RASAL1, RASD1, RASEF, RASGEF1A, RASGEF1C, RASGRP1, RASL11A,
RASSF5, RAVER2, RBBP5, RBBP6, RBBP8, RBKS, RBL1, RBM10, RBM12B, RBM15B, RBM17, RBM18, RBM19, RBM24, RBM39, RBM43, RBM45, RBM47, RBM48, RBM4B, RBM8A, RBMS1, RBPJ, RBPJL, RCAN2,
RCBTB2, RCC2, RCOR1, RCVRN, RDH11, RDH13, RDH5, REEP3, REEP5, REL, RELT, REPS1, RERE, REREP3, RERG, RET, RETREG2, RETREG3, REV1, REV3L, REXO1, REXO2, RFC1, RFESD, RFFL,
RFK, RFPL3, RFT1, RFX1, RFXAP, RGL2, RGMA, RGMB, RGPD5, RGPD6, RGPD8, RGS10, RGS17, RGS20, RGS4, RGS5, RGS6, RGS7BP, RGS9, RHBDD2, RHCG, RHOC, RHOF, RHOG, RHOJ,
RHOQ, RHOT1, RHOT2, RHOV, RIC8B, RIDA, RIF1, RIGI, RILP, RIMS1, RIN1, RING1, RINT1, RIOK1, RIOK2, RIOX2, RIPK4, RIPOR3, RIT1, RMDN1, RMDN3, RMI1, RNASEH2B, RND1, RND2,
RND3, RNF103-CHMP3, RNF114, RNF123, RNF138P1, RNF141, RNF144A, RNF144B, RNF146, RNF150, RNF152, RNF166, RNF2, RNF207, RNF214, RNF215, RNF216, RNF216P1, RNF220, RNF224, RNF24, RNF39, RNF43, RNF6, RNF7,
RNFT2, RNLS, RNMT, RNU4ATAC, ROBO2, ROM1, ROMO1, ROPN1B, ROR1, ROR2, RP9, RP9P, RPAP3, RPF2, RPGR, RPIA, RPL10, RPL10A, RPL10L, RPL11, RPL13AP3, RPL13AP6, RPL15, RPL18A, RPL22,
RPL22L1, RPL23A, RPL23AP82, RPL24, RPL26, RPL26L1, RPL27, RPL3, RPL32, RPL32P3, RPL36, RPL36A, RPL36A-HNRNPH2, RPL38, RPL39, RPL39L, RPL5, RPLP0, RPN2, RPP14, RPP25, RPP40, RPRD1A, RPRD2, RPRM,
RPRML, RPS10, RPS10-NUDT3, RPS14, RPS15, RPS17, RPS19, RPS20, RPS25, RPS26, RPS28, RPS29, RPS3, RPS3A, RPS4X, RPSA, RPTOR, RRAGA, RRAGB, RRBP1, RRH, RRP1, RRP1B, RRP8, RRP9,
RRS1, RSAD1, RSBN1, RSBN1L, RSF1, RSL24D1, RSPH1, RSPH3, RSPO2, RSRC1, RSU1, RTEL1, RTEL1-TNFRSF6B, RTL8A, RTL9, RTN1, RTN3, RTN4, RTN4R, RTN4RL1, RTP3, RUBCN, RUBCNL, RUFY2, RUFY4,
RUNX1T1, RUSC1-AS1, RUSC2, RUVBL2, RWDD1, RWDD3, RWDD4, RXFP3, RXRA, RYR3, S100A1, S100A10, S100PBP, SAA3P, SAAL1, SACK1B, SACK1D, SACK1H, SAE1, SAMD10, SAMD11, SAMD14, SAMD15, SAMD4B, SAR1B,
SARAF, SARS2, SAT1, SBDS, SCAF11, SCAF8, SCAI, SCAMP1, SCAND1, SCAP, SCARA5, SCARB1, SCARNA16, SCARNA2, SCARNA20, SCG2, SCGB1C1, SCGB1D2, SCGB2A1, SCGB2A2, SCN2A, SCN3A, SCN4B, SCN8A, SCN9A,
SCNM1, SCNN1G, SCO1, SCO2, SCPEP1, SCRIB, SCRN2, SCRN3, SDC1, SDC2, SDC4, SDF2L1, SDHAP3, SDHD, SDK1, SEC13, SEC14L1, SEC22A, SEC23A, SEC24D, SEC31A, SEC31B, SEC61A2, SEC62, SECISBP2,
SECISBP2L, SELENOM, SELENOT, SELL, SEMA3C, SEMA3E, SEMA3G, SEMA5A, SEMA5B, SEMA6A, SEMA6B, SENP3, SENP3-EIF4A1, SENP6, SEPTIN2, SEPTIN4, SEPTIN7, SEPTIN7P2, SERF2, SERGEF, SERINC3, SERP1, SERPINA7, SERPINB6, SERPINE2,
SERPINI1, SERTAD2, SERTAD4, SETD1A, SETD7, SETDB1, SETDB2, SF3A2, SF3A3, SF3B2, SFI1, SFMBT1, SFN, SFPQ, SFR1, SFRP4, SGCE, SGCZ, SGF29, SGMS1, SGO2, SGPL1, SGPP1, SGSM1, SGSM3,
SGTA, SH2B1, SH2D4A, SH3BGRL3, SH3BP5L, SH3GL1, SH3GL3, SH3GLB1, SH3GLB2, SH3KBP1, SH3PXD2A, SH3RF1, SH3RF2, SH3RF3, SH3YL1, SHBG, SHC4, SHCBP1, SHCBP1L, SHROOM1, SHTN1, SIAH1, SIAH2, SIDT1, SIK2,
SIKE1, SILC1, SIPA1, SIRT1, SIRT4, SIRT5, SIX5, SKIC3, SKIC8, SKIL, SKP1, SLAIN2, SLC10A7, SLC12A5, SLC12A8, SLC12A9, SLC13A2, SLC14A1, SLC14A2, SLC16A1, SLC16A14, SLC16A9, SLC17A5, SLC19A1, SLC19A2,
SLC20A1, SLC22A17, SLC22A23, SLC22A8, SLC23A2, SLC23A3, SLC24A3, SLC25A1, SLC25A13, SLC25A15, SLC25A18, SLC25A19, SLC25A22, SLC25A36, SLC25A37, SLC25A38, SLC25A4, SLC25A40, SLC25A42, SLC25A44, SLC25A45, SLC25A46, SLC25A48, SLC25A5, SLC25A5-AS1,
SLC25A51, SLC25A6, SLC26A2, SLC26A5, SLC26A6, SLC27A2, SLC27A4, SLC28A1, SLC29A3, SLC2A1, SLC2A10, SLC2A11, SLC2A4, SLC2A8, SLC30A1, SLC30A5, SLC30A9, SLC31A2, SLC33A2, SLC35A3, SLC35B1, SLC35B2, SLC35B4, SLC35D3, SLC35E3,
SLC35E4, SLC35G1, SLC36A1, SLC37A2, SLC37A4, SLC38A10, SLC38A11, SLC39A1, SLC39A11, SLC39A13, SLC39A14, SLC39A6, SLC39A8, SLC3A2, SLC43A2, SLC44A1, SLC44A3, SLC46A1, SLC46A2, SLC47A1, SLC48A1, SLC4A10, SLC4A8, SLC4A9, SLC5A10,
SLC5A5, SLC60A2, SLC61A1, SLC66A3, SLC6A17, SLC6A4, SLC6A6, SLC7A6, SLC7A6OS, SLC7A7, SLC8A3, SLC9A1, SLC9A2, SLC9A4, SLC9A5, SLC9A7, SLC9A8, SLC9C1, SLCO3A1, SLCO4C1, SLF1, SLFN5, SLIRP, SLIT1, SLITRK5,
SLITRK6, SLTM, SMAD3, SMAGP, SMARCC2, SMARCD1, SMCP, SMG7, SMIM10L2B, SMIM26, SMNDC1, SMOC2, SMPD2, SMPD3, SMPD4, SMPDL3B, SMTNL2, SMYD3, SMYD4, SNAI1, SNAI3, SNAI3-AS1, SNAP25, SNAP91, SNAPC5,
SNAPIN, SNAR-B1, SNAR-B2, SNAR-F, SNAR-G1, SNAR-G2, SNAR-H, SNCB, SNHG11, SNHG12, SNHG15, SNHG20, SNHG4, SNHG7, SNORA13, SNORA16A, SNORA17A, SNORA17B, SNORA52, SNORA70, SNORA71D, SNORA71E, SNORA7A, SNORA84, SNORD100,
SNORD111B, SNORD115-47, SNORD124, SNORD126, SNORD1C, SNORD32A, SNORD36C, SNORD50A, SNORD50B, SNORD54, SNORD83A, SNRNP40, SNRPB2, SNRPC, SNRPD1, SNRPD2, SNRPD3, SNRPE, SNRPF, SNTA1, SNU13, SNW1, SNX10, SNX11, SNX13,
SNX14, SNX16, SNX17, SNX18, SNX19, SNX29P1, SNX3, SNX7, SOAT1, SOBP, SOCS1, SOCS2, SOCS3, SOCS4, SOCS5, SOHLH1, SORCS1, SORCS2, SORL1, SOS1, SOWAHB, SOX13, SP4, SPAG1, SPART-AS1,
SPAST, SPATA13, SPATA20, SPATA24, SPATA2L, SPATA41, SPATA7, SPATS2, SPC24, SPDEF, SPECC1, SPECC1L, SPEF1, SPEF2, SPEG, SPG11, SPHK1, SPICE1, SPIN2B, SPINK2, SPIRE1, SPNS1, SPNS2, SPO11, SPOCD1,
SPOCK1, SPP1, SPPL3, SPR, SPRED2, SPRY4, SPRYD4, SPRYD7, SPSB2, SPSB4, SPTB, SQLE, SRBD1, SRCIN1, SRD5A3, SREK1IP1, SRF, SRGAP1, SRGAP3, SRP9, SRPX, SRR, SRRM3, SRRM4, SRRT,
SRSF10, SRSF3, SRSF4, SRSF5, SRSF6, SRSF8, SRSF9, SRXN1, SSBP1, SSH2, SSNA1, SSR1, SSRP1, ST13P4, ST3GAL5, ST6GALNAC2, ST8SIA1, ST8SIA6, STAB2, STAG1, STAG2, STAG3L4, STAM2, STARD10, STARD3,
STARD4, STARD7, STARD8, STAT1, STAT6, STAU2, STBD1, STEAP1, STEAP1B, STEAP2, STIM1, STIM2, STIMATE, STIMATE-MUSTN1, STIP1, STK10, STK17A, STK17B, STK26, STK3, STK32A, STK32B, STK39, STK4, STN1,
STOML1, STOML2, STRA6, STRA8, STRBP, STRN, STT3B, STX11, STX16, STX16-NPEPL1, STX18, STX18-AS1, STX3, STX8, STXBP3, STXBP4, STYK1, SUDS3, SUFU, SUGT1, SUGT1P3, SULF2, SULT1A2, SULT2B1, SUMF2,
SUOX, SUPT16H, SUPT3H, SUPV3L1, SUSD4, SUSD6, SV2B, SV2C, SVIL, SVIP, SWAP70, SYAP1, SYBU, SYCE3, SYK, SYN3, SYNE2, SYNGR1, SYNJ2, SYNM, SYNPO2, SYNRG, SYP, SYPL1, SYS1,
SYS1-DBNDD2, SYT1, SYT10, SYT12, SYT17, SYT5, SYT7, SYT8, SYTL2, TAB1, TACO1, TACR1, TADA1, TADA2B, TAF10, TAF12, TAF13, TAF1B, TAF1C, TAF1D, TAF6L, TAF7, TAF9B, TAFA2, TAFA4,
TAGLN2, TALDO1, TAMM41, TARS2, TARS3, TAS1R1, TAS2R38, TASOR2, TATDN2, TATDN3, TBC1D1, TBC1D10A, TBC1D10B, TBC1D14, TBC1D19, TBC1D2, TBC1D20, TBC1D21, TBC1D2B, TBC1D4, TBC1D9B, TBCA, TBL2, TBL3, TBPL1,
TBPL2, TBX1, TBX10, TBX3, TBX6, TCAF1, TCAM1P, TCEA1, TCEA2, TCEAL1, TCERG1, TCF7L1, TCFL5, TCHP, TCN1, TCN2, TCP11, TCP11L1, TCTN1, TCTN3, TDG, TDRD12, TDRD5, TDRD7, TDRKH,
TECPR1, TEF, TEKT4, TELO2, TEN1, TEN1-CDK3, TENT5A, TES, TESC, TESK1, TEX11, TEX22, TEX261, TFAM, TFAP2C, TFAP4, TFDP2, TFE3, TFEB, TFF1, TFIP11, TFRC, TGDS, TGFA, TGFB1,
TGFB2, TGFB3, TGFBI, TGFBRAP1, TGM2, TGOLN2, THADA, THAP10, THAP11, THAP12, THAP2, THAP3, THAP8, THBD, THBS1, THBS3, THEM5, THNSL1, THOC1, THOC2, THOC5, THSD1P1, THUMPD1, TIAM1, TICAM1,
TICAM2, TIGD2, TIGD4, TIGD6, TIMCC, TIMM22, TIMM44, TIMM8A, TIMM8B, TIMP2, TINF2, TIPARP, TIPARP-AS1, TIPE2, TIPRL, TJP2, TK1, TLCD1, TLCD3B, TLCD4-RWDD3, TLCD5, TLE1, TLE3, TLL2, TLR1,
TLR10, TLR2, TLR3, TLR5, TLR6, TM2D3, TM4SF18, TM7SF2, TM7SF3, TMBIM1, TMBIM4, TMBIM6, TMC4, TMC5, TMC7, TMCC1, TMCC3, TMCO4, TMCO6, TMED1, TMED3, TMED8, TMED9, TMEM105, TMEM106A,
TMEM106C, TMEM107, TMEM11, TMEM114, TMEM116, TMEM120A, TMEM131L, TMEM132E, TMEM134, TMEM141, TMEM145, TMEM150A, TMEM150C, TMEM158, TMEM161A, TMEM164, TMEM167B, TMEM168, TMEM170A, TMEM171, TMEM179B, TMEM18, TMEM184A, TMEM184C, TMEM185B,
TMEM192, TMEM205, TMEM208, TMEM213, TMEM219, TMEM221, TMEM238, TMEM242, TMEM255B, TMEM272, TMEM31, TMEM39A, TMEM41A, TMEM44, TMEM51, TMEM60, TMEM63A, TMEM64, TMEM65, TMEM67, TMEM68, TMEM69, TMEM74B, TMEM80, TMEM82,
TMEM92, TMEM95, TMEM97, TMOD1, TMOD2, TMOD3, TMOD4, TMPO, TMPRSS12, TMPRSS2, TMSB4X, TMT1B, TMTC2, TMX1, TMX4, TNFAIP2, TNFAIP3, TNFAIP8, TNFRSF10A, TNFRSF11A, TNFRSF12A, TNFRSF13C, TNFRSF14, TNFRSF21, TNIK,
TNIP3, TNNI2, TNNT3, TNR, TNS1, TNS3, TNS4, TOB2, TOM1, TOM1L1, TOMM20L, TOMM22, TOMM34, TOMM40L, TOMM6, TOMM7, TONSL, TOP2B, TOR2A, TOX4, TP53, TP53BP2, TP53I11, TP53I3, TPD52,
TPD52L1, TPD52L2, TPGS1, TPGS2, TPH2, TPK1, TPM4, TPMT, TPPP3, TPR, TPRA1, TPST1, TPTE2P1, TPTE2P6, TRA2B, TRADD, TRAF1, TRAF4, TRAF6, TRAM1, TRAM1L1, TRAM2, TRAPPC11, TRAPPC12, TRAPPC2L,
TRAPPC3, TRAPPC4, TRAPPC5, TRAPPC6A, TREX1, TRIAP1, TRIB1, TRIB2, TRIB3, TRIM13, TRIM14, TRIM29, TRIM3, TRIM33, TRIM37, TRIM45, TRIM46, TRIM47, TRIM5, TRIM52, TRIM59, TRIP10, TRIP4, TRIT1, TRMT10C,
TRMT2A, TRMT44, TRMT61B, TRNP1, TRPC2, TRPC4, TRPC4AP, TRPC7, TRPM7, TRPS1, TRPT1, TRPV2, TRRAP, TSC1, TSC2, TSC22D2, TSC22D3, TSEN15, TSEN2, TSEN34, TSEN54, TSFM, TSHR, TSHZ2, TSKS,
TSLIG3C, TSPAN16, TSPAN17, TSPAN6, TSPEAR, TSSK3, TSSK6, TSTD2, TTC13, TTC14, TTC19, TTC21B, TTC22, TTC31, TTC33, TTC39A, TTC5, TTC7B, TTC9B, TTF1, TTLL1, TTLL4, TTPA, TTPAL, TTYH2,
TUBA1B, TUBB2A, TUBB6, TUBBP5, TUBD1, TUBE1, TUBG1, TUBGCP2, TUBGCP3, TUBGCP5, TUFM, TUSC2, TVP23B, TWF1, TWSG1, TXNDC9, TXNRD2, TXNRD3, TYRO3, TYSND1, TYW3, TYW5, U2AF1, U2AF2, U2SURP,
UACA, UAP1L1, UBA2, UBA6, UBA6-DT, UBAC1, UBAC2-AS1, UBAP2, UBE2A, UBE2D4, UBE2E2, UBE2G1, UBE2G2, UBE2J1, UBE2L6, UBE2O, UBE2Q1, UBE2Q2P1, UBE2T, UBE2V2, UBE2W, UBE2Z, UBE3A, UBE3D, UBE4B,
UBFD1, UBL7, UBOX5, UBP1, UBQLN4, UBR2, UBR3, UBR7, UBTD2, UBXN2B, UBXN4, UCHL3, UCHL5, UCKL1, UCP2, UFL1, UFM1, UGT1A5, ULBP1, ULBP3, ULK2, ULK3, UNC13B, UNC13D, UNC50,
UNC5B, UNC5C, UNC5CL, UNC79, UNK, UNKL, UPK2, UQCC1, UQCRC1, UQCRFS1, UQCRH, URGCP, URGCP-MRPS24, URI1, USF2, USH1G, USO1, USP15, USP2, USP20, USP21, USP22, USP25, USP3, USP32,
USP38, USP4, USP42, USP43, USP51, USPL1, UTP23, UTP25, UTP3, UTP6, UVRAG, VAMP1, VAMP2, VAPB, VBP1, VCF1, VCF2, VCL, VCPKMT, VDR, VEGFA, VESTAR, VEZT, VIRMA, VIT,
VKORC1, VMO1, VNN1, VPS13A, VPS13B, VPS13C, VPS13D, VPS18, VPS25, VPS33B, VPS36, VPS37A, VPS37B, VPS37D, VPS4A, VPS72, VPS8, VRK2, VSTM2L, VSX1, VTA1, VTI1A, VTI1B, VTRNA1-2, VWA1,
WARS2, WASF1, WASF3, WASHC2EP, WDFY2, WDFY3, WDFY3-AS2, WDHD1, WDR18, WDR19, WDR25, WDR26, WDR31, WDR33, WDR36, WDR38, WDR41, WDR45B, WDR5B, WDR70, WDR73, WDR82, WDR89, WFDC10A, WFDC12,
WFDC2, WFDC3, WHAMMP2, WHAMMP3, WIF1, WIPF2, WIPF3, WNK1, WNT1, WNT11, WNT2B, WNT5A, WNT9A, WNT9B, WRAP73, WRNIP1, WSCD1, WSCD2, WWC3, WWOX, WWP1, XDH, XIAP, XKR8, XKR9,
XPO5, XPR1, XRCC5, XRN2, XTBD1, XXYLT1, XYLB, YAF2, YARS2, YBX3, YDJC, YEATS4, YIF1A, YJU2, YKT6, YLPM1, YME1L1, YOD1, YTHDC1, YTHDC2, YTHDF1, YTHDF2, YWHAH, ZBBX, ZBED11,
ZBED3, ZBTB10, ZBTB11, ZBTB21, ZBTB33, ZBTB34, ZBTB39, ZBTB45, ZBTB49, ZBTB7A, ZC2HC1A, ZC3H10, ZC3H12D, ZC3H13, ZC3H14, ZC3H7A, ZC3H7B, ZC3HAV1, ZC3HC1, ZCCHC18, ZCCHC4, ZCCHC9, ZDHHC18, ZDHHC5, ZDHHC6,
ZDHHC7, ZDHHC8, ZDHHC8BP, ZFAND2B, ZFAND4, ZFAND6, ZFAS1, ZFC3H1, ZFP3, ZFP36L1, ZFP62, ZFP64, ZFP91, ZFP91-CNTF, ZFX, ZFYVE19, ZFYVE9, ZHX2, ZKSCAN8, ZMAT1, ZMAT3, ZMYM2, ZMYM3, ZNF10, ZNF114,
ZNF133, ZNF14, ZNF140, ZNF142, ZNF148, ZNF174, ZNF18, ZNF180, ZNF181, ZNF185, ZNF197, ZNF20, ZNF202, ZNF205-AS1, ZNF211, ZNF212, ZNF217, ZNF219, ZNF22, ZNF221, ZNF23, ZNF234, ZNF25, ZNF250, ZNF251,
ZNF254, ZNF256, ZNF260, ZNF266, ZNF268, ZNF28, ZNF280A, ZNF280C, ZNF282, ZNF284, ZNF285, ZNF292, ZNF3, ZNF30, ZNF318, ZNF319, ZNF326, ZNF329, ZNF337, ZNF33A, ZNF33B, ZNF34, ZNF341, ZNF346, ZNF354A,
ZNF354B, ZNF365, ZNF384, ZNF385A, ZNF398, ZNF416, ZNF417, ZNF425, ZNF428, ZNF433, ZNF461, ZNF462, ZNF485, ZNF488, ZNF490, ZNF491, ZNF497, ZNF503, ZNF510, ZNF511, ZNF525, ZNF527, ZNF530, ZNF548, ZNF554,
ZNF555, ZNF568, ZNF572, ZNF576, ZNF585A, ZNF589, ZNF593, ZNF594, ZNF607, ZNF611, ZNF614, ZNF616, ZNF620, ZNF621, ZNF627, ZNF638, ZNF639, ZNF670, ZNF670-ZNF695, ZNF674, ZNF684, ZNF691, ZNF696, ZNF697, ZNF700,
ZNF703, ZNF706, ZNF707, ZNF709, ZNF746, ZNF750, ZNF761, ZNF765, ZNF767P, ZNF77, ZNF770, ZNF772, ZNF777, ZNF778, ZNF781, ZNF783, ZNF785, ZNF786, ZNF791, ZNF793, ZNF804A, ZNF804B, ZNF805, ZNF808, ZNF814,
ZNF821, ZNF829, ZNF83, ZNF843, ZNF860, ZNF862, ZNFX1, ZNHIT1, ZNHIT2, ZNHIT6, ZNRF1, ZNRF2, ZNRF2P1, ZPBP, ZRANB2, ZSCAN21, ZSCAN25, ZSCAN9, ZSWIM5, ZSWIM7, ZW10, ZXDB, ZYX, ZZZ3
